Kinase: STK24 (serine/threonine kinase 24)
Species: Homo sapiens
Database: KEA3, GTEx.coexp library
Content: genes co-expressed with the kinase across GTEx samples

Co-expressed genes (300):
ABCA12, ACBD3-AS1, ACER1, ACVR2A, ADAM15, ADGRF2P, ADGRF4, AHNAK2, ALDH3B2, ALOX12B, ALOXE3, AMMECR1, ANKRD35, APRT, AQP3, ARF6, ARHGEF19, ARHGEF35, ARHGEF5, ATP6V1C2, ATP7A, BARD1, BICD2, BNIPL, BPIFC,
C15orf62, C19orf33, C1orf116, C6orf132, CAMSAP3, CAPN1, CAPNS2, CARD14, CASP14, CASZ1, CBLC, CCDC120, CD164L2, CD44, CDC42BPG, CDCA4, CDCP1, CELSR1, CENPP, CERS3, CHMP4C, CLCA2, CLDN1, CLIC3, CLTB,
COL17A1, CPA4, CRB3, CRYBG1, CRYBG2, CTNNBIP1, CWH43, CYP4F22, DAPL1, DEGS1, DEGS2, DGKA, DLX3, DLX5, DMKN, DSC3, DSG1, DSP, DTX2, EDAR, EFNA3, EFNA4, EGFR, EIF6, ELL3,
ELOVL1, EPHA1, EPHB3, EPHX3, EPS8L1, ESRP1, ETV3, EVPL, EXPH5, FAM110A, FAM135A, FOXN1, GALNT1, GAN, GGT6, GID8, GIPC1, GJB3, GJB4, GJB5, GLTP, GNA15, GNAI3, GPR157, GPR87,
GRB7, GRHL1, GRHL2, GRHL3, GSDMA, GSDMC, HES2, HNRNPA1P33, HOPX, HR, HS3ST6, IFFO2, IGSF3, IL17RE, IL18, IL20RA, IL20RB, IL36B, IL36R, IL36RN, INAVA, IPPK, IQANK1, IRF6, IRX4,
IVL, JUP, KCNK7, KDF1, KLC3, KLF3, KLF4, KLF5, KLF8, KLK11, KLK5, KLK7, KLK8, KPLCE, KPRP, KRT10, KRT5, KRT80, KRTDAP, LAD1, LGALS7, LGALSL, LINC00640, LINC02178, LINC02560,
LIPM, LRRC1, LTB4R2, LY6D, LY6G6C, LYPD3, LYPD5, MAB21L4, MAL2, MAPK13, METRNL, MIR205HG, MLIP-IT1, MPP7, MPZL3, MYCL, MYO5B, NCCRP1, NECTIN1, NECTIN4, NIPAL1, NIPAL4, NKPD1, NMU, OVOL1,
OVOL1-AS1, PARD3, PARD6G, PERP, PGLYRP3, PGLYRP4, PGM2, PHACTR4, PHLDB3, PKP1, PKP3, PLA2G3, PLA2G4E, PLA2G4F, PLEKHN1, POF1B, POU2F3, PPL, PPP1R13L, PROM2, PRRG4, PSAPL1, PTBP3, PTK6, RAB11A,
RAB25, RAB38, RAET1E, RALBP1, RAPGEFL1, RARG, RASSF10, RCC2, RCOR1, RDH12, RDH13, REEP4, RELCH, RHBDL2, RHOV, RIPK4, RNF222, RNF225, RNF227, RNF39, RPS6KB2, S100A14, SACK1B, SACK1C, SACK1F,
SACK1G, SACK1H, SBSN, SCEL, SDC1, SDCBP2, SDR16C5, SDR42E1, SDR9C7, SEMA3F, SERPINA12, SERPINB5, SERPINB7, SERPINB8, SERTAD2, SFN, SGPL1, SH2D3A, SH3GL1, SLC10A6, SLC25A43, SLC35F2, SLC39A2, SLC61A1, SLURP1,
SMAGP, SOWAHC, SOX15, SP6, SPINT1, SPPL3, STAP2, SULT2B1, TACSTD2, TBC1D10A, TENT5B, TET3, TFAP2A, TFAP2C, TGM5, THEM5, TINCR, TLCD3A, TMEM154, TMEM184A, TMEM254, TMEM40, TMEM45A, TMEM79, TMPRSS11F,
TMPRSS13, TNS4, TP53AIP1, TP63, TPRG1, TRAF3IP2, TRIM29, TRIM35, TTC22, TUFT1, UBAC2, UNC93A, VAV3, VPS4B, WDR26, WFDC21P, WFDC5, XKRX, ZBTB7B, ZBTB7C, ZDHHC13, ZDHHC5, ZNF440, ZNF57, ZNF750
